Organism: Homo sapiens
Source: miEAA, miRTarBase mature

microRNAs (2):
- hsa-miR-186-5p
- hsa-miR-324-3p

microRNA set: NSRP1
